# voltage-gated calcium channel complex

Organism: Schizosaccharomyces pombe
Source: Gene Ontology annotations
Aspect: cellular component
Evidence codes: IBA biological aspect of ancestor; IEA electronic annotation

A protein complex that forms a transmembrane channel through which calcium ions may pass in response to changes in membrane potential.

Genes annotated directly (1):
- cch1 (calcium channel protein Cch1): part of, IEA; IBA

Identifier: GO:0005891
Synonyms: voltage gated calcium channel complex; voltage-dependent calcium channel complex; voltage-sensitive calcium channel complex
Parent terms: is a calcium channel complex; is a plasma membrane protein complex
